deoxyguanosine kinase activity
Sus scrofa, Gene Ontology annotations

Catalysis of the reaction: 2'-deoxyguanosine + ATP = ADP + dGMP + 2 H+.

Identifier: GO:0004138
Parent terms: is a deoxynucleoside kinase activity
Aspect: molecular function
Evidence codes: IBA biological aspect of ancestor; IEA electronic annotation

Genes annotated directly (2):
- DGUOK (deoxyguanosine kinase): enables, IEA; IBA
- SLC4A4 (solute carrier family 4 member 4): enables, IEA
